# glial cell migration

Organism: Danio rerio
Source: FishEnrichr library Phenotype GeneRIF Predicted zscore
Set type: genes predicted for the term from their co-expression with genes already linked to it

Genes (86):
adgra2, akt2, amotl2a, angptl2b, bmp10, ccdc80, cdh2, cdh5, cmlc1, col12a1b, csf3a, ctnna1, ctsk, dock1, dusp6, elovl4b, enpp1, erbb2, flii, flncb, fn1a, fn1b, fzd2, gata5, gatd3l,
gna12a, grna, guca1ab.1, havcr1, heg1, hmcn2, hs3st3l, hspb7, igf2b, il6st, itga5, itgav, jam3b, kank2, kdm6ba, kdr, kmt2a, lama5, lrp5, ltbp3, lyn, macf1a, mafba, mcamb, mdka,
mmp14b, mmp15a, msna, myh10, myh9a, myo18ab, myo1cb, myo1ea, ndrg1b, notch1b, notch2, npc1, nppa, nucleolin, opn1lw1, opn1sw2, opn4.1, pals1a, pdgfrb, piezo1, pkd2, plxnb2a.1, ppp2r3a, prdm5, rho,
sele, serpine1, slc3a2a, stat3, tbx20, tgfb3, tnfrsf1a, tnnt2a, trpv1, trpv4, vclb
